Pseudohypoaldosteronism
Homo sapiens, Enrichr library Jensen DISEASES

Set type: genes associated with a disease
Resource: http://diseases.jensenlab.org/

Genes (13):
- CLDN8 (claudin 8)
- CUL3 (cullin 3)
- KLHL2 (kelch like family member 2)
- KLHL31 (kelch like family member 31)
- MAP3K15 (mitogen-activated protein kinase kinase kinase 15)
- MIR4516 (microRNA 4516)
- NEDD4 (NEDD4 E3 ubiquitin protein ligase)
- OXSR1 (oxidative stress responsive kinase 1)
- SLC12A4 (solute carrier family 12 member 4)
- SLC12A7 (solute carrier family 12 member 7)
- STK24 (serine/threonine kinase 24)
- WNK2 (WNK lysine deficient protein kinase 2)
- WNK3 (WNK lysine deficient protein kinase 3)
